GO term: positive regulation of protein catabolic process in the vacuole
Species: Rattus norvegicus
Database: Gene Ontology annotations
Description: Any process that activates or increases the frequency, rate or extent of protein catabolic process in the vacuole.
Identifier: GO:1904352
Synonyms: up regulation of protein catabolic process in the vacuole; up-regulation of protein catabolic process in the vacuole; upregulation of protein catabolic process in the vacuole
Parent terms: is a positive regulation of protein catabolic process; is a regulation of protein catabolic process in the vacuole
Regulates: positively regulates protein catabolic process in the vacuole
Child terms with annotated genes: positive regulation of lysosomal protein catabolic process (5)
Aspect: biological process
Evidence codes: ISO sequence orthology

Genes annotated directly (1):
- Cd81 (Cd81 molecule): involved in, ISO

Further genes annotated to more specific terms (5):
- Laptm5 (lysosomal protein transmembrane 5)
- Ldlr (low density lipoprotein receptor)
- Lrp1 (LDL receptor related protein 1)
- Lrp2 (LDL receptor related protein 2)
- Marchf2 (membrane associated ring-CH-type finger 2)
